Disease: congenital myasthenic syndrome 16
Species: Rattus norvegicus
Database: Alliance of Genome Resources disease annotations
Description: A congenital myasthenic syndrome that has material basis in heterozygous or homozygous mutation in the SCN4A gene on chromosome 17q23.
Identifier: DOID:0110682
Synonyms: CMS16; congenital myasthenic syndrome, acetazolamide-responsive; myasthenic syndrome due to mutation in SCN4A
Parent terms: is a autosomal recessive disease; is a congenital myasthenic syndrome
Evidence codes: IEA electronic annotation

Associated genes (1):
- Scn4a (sodium voltage-gated channel alpha subunit 4): implicated via orthology, IEA based on SCN4A (Hsa)
